Organism: Homo sapiens
Source: Harmonizome dataset GO Molecular Function Annotations 2025
Set type: molecular function
Association: gene-molecular function associations from curated gene annotations
Measurement: association by literature curation

Genes (8):
BPNT1, FCER1G, FCGR1A, FCGR2A, FCGR2B, FCGR2C, FCGRT, UMOD

Set: IgG binding
Interacting selectively and non-covalently with an immunoglobulin of an IgG isotype. (Gene Ontology, GO_0019864)
Link: http://amigo.geneontology.org/amigo/term/GO:0019864
